GOMF_CHANNEL_ACTIVATOR_ACTIVITY
Homo sapiens, MSigDB 2026.2.Hs, GO molecular function

channel activator activity

Exact source: GO:0099103

Members (19):
- LRRC52 (leucine rich repeat containing 52)
- ACTN2 (actinin alpha 2)
- ANK2 (ankyrin 2)
- LRRC55 (leucine rich repeat containing 55)
- GNG2 (G protein subunit gamma 2)
- AKAP9 (A-kinase anchoring protein 9)
- PRKACA (protein kinase cAMP-activated catalytic subunit alpha)
- NHERF1 (NHERF family PDZ scaffold protein 1)
- RANGRF (RAN guanine nucleotide release factor)
- ABCC9 (ATP binding cassette subfamily C member 9)
- FHL1 (four and a half LIM domains 1)
- AKT1 (AKT serine/threonine kinase 1)
- LRRC38 (leucine rich repeat containing 38)
- ANK3 (ankyrin 3)
- SMDT1 (single-pass membrane protein with aspartate rich tail 1)
- ARFGAP2 (ARF GTPase activating protein 2)
- GNB1 (G protein subunit beta 1)
- CACHD1 (cache domain containing 1)
- LRRC26 (leucine rich repeat containing 26)
